# Transport of connexons to the plasma membrane

Organism: Rattus norvegicus
Source: Reactome, Enrichment Map gene sets
Note: members projected from human orthologs

Genes (2):
Gja1 Gjb2

Identifier: R-RNO-190872.1
